Organism: Mus musculus
Source: MSigDB 2026.2.Mm, Mammalian Phenotype Ontology

Members (20):
- Ercc2 (excision repair cross-complementing rodent repair deficiency, complementation group 2)
- Cryga (crystallin, gamma A)
- Selenof (selenoprotein F)
- Cdkn1c (cyclin dependent kinase inhibitor 1C)
- Bcar3 (breast cancer anti-estrogen resistance 3)
- Prrc2b (proline-rich coiled-coil 2B)
- Mitf (melanogenesis associated transcription factor)
- Foxe3 (forkhead box E3)
- Cryaa (crystallin, alpha A)
- Gpr161 (G protein-coupled receptor 161)
- Gja8 (gap junction protein, alpha 8)
- Nhs (NHS actin remodeling regulator)
- Mip (major intrinsic protein of lens fiber)
- Col4a1 (collagen, type IV, alpha 1)
- Col4a2 (collagen, type IV, alpha 2)
- Cryge (crystallin, gamma E)
- Crygd (crystallin, gamma D)
- Adam17 (a disintegrin and metallopeptidase domain 17)
- Tbc1d20 (TBC1 domain family, member 20)
- Lim2 (lens intrinsic membrane protein 2)

Gene list: MP_LENS_VACUOLES
abnormal presence of fluid-filled cavities in the cytoplasm of the transparent structure of the eye responsible for focusing light
Exact source: MP:0011697
